Organism: Homo sapiens
Source: miEAA, miRPathDB GO Biological process mature

microRNAs (262):
hsa-let-7a-3p, hsa-let-7a-5p, hsa-let-7b-3p, hsa-let-7b-5p, hsa-let-7c-3p, hsa-let-7c-5p, hsa-let-7f-1-3p, hsa-let-7f-2-3p, hsa-miR-100-5p, hsa-miR-101-3p, hsa-miR-103a-3p, hsa-miR-106a-5p, hsa-miR-106b-5p, hsa-miR-107, hsa-miR-10a-5p, hsa-miR-10b-5p, hsa-miR-1179, hsa-miR-1181, hsa-miR-1185-1-3p, hsa-miR-1185-2-3p, hsa-miR-1207-5p, hsa-miR-1229-3p, hsa-miR-1246, hsa-miR-1255a, hsa-miR-1255b-5p,
hsa-miR-1257, hsa-miR-125a-5p, hsa-miR-125b-5p, hsa-miR-126-3p, hsa-miR-126-5p, hsa-miR-1277-5p, hsa-miR-128-1-5p, hsa-miR-128-3p, hsa-miR-130a-3p, hsa-miR-130b-3p, hsa-miR-1321, hsa-miR-133b, hsa-miR-135a-5p, hsa-miR-135b-5p, hsa-miR-138-5p, hsa-miR-140-5p, hsa-miR-141-3p, hsa-miR-143-3p, hsa-miR-144-3p, hsa-miR-145-5p, hsa-miR-146a-5p, hsa-miR-148a-3p, hsa-miR-149-5p, hsa-miR-153-3p, hsa-miR-155-3p,
hsa-miR-155-5p, hsa-miR-15a-5p, hsa-miR-15b-5p, hsa-miR-16-5p, hsa-miR-17-3p, hsa-miR-17-5p, hsa-miR-181a-5p, hsa-miR-181b-5p, hsa-miR-181c-5p, hsa-miR-181d-5p, hsa-miR-182-5p, hsa-miR-184, hsa-miR-185-5p, hsa-miR-186-5p, hsa-miR-18a-5p, hsa-miR-190a-3p, hsa-miR-195-5p, hsa-miR-196b-5p, hsa-miR-198, hsa-miR-199a-3p, hsa-miR-199a-5p, hsa-miR-199b-5p, hsa-miR-19a-3p, hsa-miR-19b-3p, hsa-miR-200a-3p,
hsa-miR-200a-5p, hsa-miR-200b-3p, hsa-miR-200b-5p, hsa-miR-200c-3p, hsa-miR-202-3p, hsa-miR-203a-3p, hsa-miR-203a-5p, hsa-miR-204-5p, hsa-miR-205-5p, hsa-miR-2054, hsa-miR-206, hsa-miR-20a-5p, hsa-miR-20b-5p, hsa-miR-21-5p, hsa-miR-211-5p, hsa-miR-2110, hsa-miR-212-3p, hsa-miR-214-3p, hsa-miR-215-5p, hsa-miR-218-5p, hsa-miR-22-3p, hsa-miR-221-3p, hsa-miR-222-3p, hsa-miR-223-3p, hsa-miR-2277-5p,
hsa-miR-23a-3p, hsa-miR-23b-3p, hsa-miR-24-3p, hsa-miR-25-3p, hsa-miR-26a-5p, hsa-miR-27a-3p, hsa-miR-27b-3p, hsa-miR-296-3p, hsa-miR-29a-3p, hsa-miR-29b-3p, hsa-miR-29c-3p, hsa-miR-300, hsa-miR-301a-3p, hsa-miR-301a-5p, hsa-miR-301b-3p, hsa-miR-302a-5p, hsa-miR-30b-5p, hsa-miR-30c-5p, hsa-miR-30d-5p, hsa-miR-31-5p, hsa-miR-3150a-3p, hsa-miR-3153, hsa-miR-3175, hsa-miR-3177-3p, hsa-miR-3191-5p,
hsa-miR-32-5p, hsa-miR-320b, hsa-miR-320c, hsa-miR-326, hsa-miR-329-5p, hsa-miR-331-3p, hsa-miR-33a-5p, hsa-miR-34a-3p, hsa-miR-34a-5p, hsa-miR-34b-5p, hsa-miR-34c-5p, hsa-miR-3609, hsa-miR-363-3p, hsa-miR-367-3p, hsa-miR-3680-3p, hsa-miR-376a-3p, hsa-miR-376b-3p, hsa-miR-376c-3p, hsa-miR-378a-3p, hsa-miR-381-3p, hsa-miR-3921, hsa-miR-3925-3p, hsa-miR-410-3p, hsa-miR-423-5p, hsa-miR-424-5p,
hsa-miR-425-3p, hsa-miR-425-5p, hsa-miR-4262, hsa-miR-429, hsa-miR-4302, hsa-miR-4325, hsa-miR-449a, hsa-miR-4509, hsa-miR-450b-5p, hsa-miR-452-5p, hsa-miR-454-3p, hsa-miR-4653-5p, hsa-miR-4666a-3p, hsa-miR-4671-5p, hsa-miR-4678, hsa-miR-4712-5p, hsa-miR-4720-3p, hsa-miR-4756-5p, hsa-miR-4761-3p, hsa-miR-4762-5p, hsa-miR-4763-3p, hsa-miR-4768-5p, hsa-miR-4795-3p, hsa-miR-4804-3p, hsa-miR-486-3p,
hsa-miR-488-5p, hsa-miR-491-5p, hsa-miR-493-3p, hsa-miR-494-3p, hsa-miR-495-3p, hsa-miR-497-5p, hsa-miR-5011-5p, hsa-miR-503-5p, hsa-miR-505-5p, hsa-miR-507, hsa-miR-519a-3p, hsa-miR-519b-3p, hsa-miR-519c-3p, hsa-miR-519d-3p, hsa-miR-520d-5p, hsa-miR-524-5p, hsa-miR-541-5p, hsa-miR-543, hsa-miR-548ae-3p, hsa-miR-548ah-3p, hsa-miR-548ah-5p, hsa-miR-548aj-3p, hsa-miR-548am-3p, hsa-miR-548aq-3p, hsa-miR-548at-5p,
hsa-miR-548j-3p, hsa-miR-548l, hsa-miR-548n, hsa-miR-548x-3p, hsa-miR-557, hsa-miR-5681a, hsa-miR-5681b, hsa-miR-5688, hsa-miR-5692a, hsa-miR-590-5p, hsa-miR-604, hsa-miR-605-3p, hsa-miR-607, hsa-miR-6083, hsa-miR-6126, hsa-miR-615-3p, hsa-miR-619-3p, hsa-miR-624-3p, hsa-miR-638, hsa-miR-646, hsa-miR-6512-5p, hsa-miR-656-3p, hsa-miR-664a-3p, hsa-miR-6716-3p, hsa-miR-6731-5p,
hsa-miR-6732-5p, hsa-miR-6733-5p, hsa-miR-6739-5p, hsa-miR-6763-5p, hsa-miR-6777-5p, hsa-miR-6789-5p, hsa-miR-6800-5p, hsa-miR-6809-3p, hsa-miR-6820-5p, hsa-miR-6825-5p, hsa-miR-6826-5p, hsa-miR-6833-3p, hsa-miR-6838-5p, hsa-miR-6878-5p, hsa-miR-6885-5p, hsa-miR-6887-5p, hsa-miR-6889-5p, hsa-miR-708-5p, hsa-miR-744-5p, hsa-miR-770-5p, hsa-miR-7844-5p, hsa-miR-8076, hsa-miR-8085, hsa-miR-877-5p, hsa-miR-889-3p,
hsa-miR-892b, hsa-miR-9-3p, hsa-miR-9-5p, hsa-miR-92a-1-5p, hsa-miR-92a-2-5p, hsa-miR-92a-3p, hsa-miR-92b-3p, hsa-miR-93-5p, hsa-miR-942-5p, hsa-miR-95-5p, hsa-miR-98-3p, hsa-miR-98-5p

microRNA set: regulation of RNA biosynthetic process
